microRNA set: AKAP2
Species: Homo sapiens
Database: miEAA, miRTarBase mature

microRNAs (62):
- hsa-miR-106a-3p
- hsa-miR-1200
- hsa-miR-125b-5p
- hsa-miR-1277-5p
- hsa-miR-130b-5p
- hsa-miR-145-3p
- hsa-miR-1470
- hsa-miR-185-3p
- hsa-miR-190a-3p
- hsa-miR-19a-3p
- hsa-miR-19b-3p
- hsa-miR-204-5p
- hsa-miR-211-5p
- hsa-miR-223-5p
- hsa-miR-299-3p
- hsa-miR-3138
- hsa-miR-3159
- hsa-miR-3177-5p
- hsa-miR-3613-3p
- hsa-miR-3667-3p
- hsa-miR-378a-5p
- hsa-miR-3941
- hsa-miR-4279
- hsa-miR-4283
- hsa-miR-4287
- hsa-miR-432-5p
- hsa-miR-4489
- hsa-miR-4491
- hsa-miR-4657
- hsa-miR-4667-3p
- hsa-miR-4675
- hsa-miR-4684-5p
- hsa-miR-4685-3p
- hsa-miR-4724-3p
- hsa-miR-4741
- hsa-miR-4800-5p
- hsa-miR-5011-5p
- hsa-miR-511-3p
- hsa-miR-574-5p
- hsa-miR-603
- hsa-miR-6083
- hsa-miR-629-3p
- hsa-miR-642a-5p
- hsa-miR-6507-3p
- hsa-miR-651-5p
- hsa-miR-6730-3p
- hsa-miR-6734-3p
- hsa-miR-6778-3p
- hsa-miR-6791-3p
- hsa-miR-6817-3p
- hsa-miR-6829-3p
- hsa-miR-6832-3p
- hsa-miR-6836-3p
- hsa-miR-6867-5p
- hsa-miR-6873-3p
- hsa-miR-6882-3p
- hsa-miR-7110-3p
- hsa-miR-769-5p
- hsa-miR-7974
- hsa-miR-8485
- hsa-miR-98-5p
- hsa-miR-99a-5p
